Organism: Sus scrofa
Source: Gene Ontology annotations
Aspect: biological process
Evidence codes: IEA electronic annotation

Genes annotated directly (1):
- ATP2B4 (ATPase plasma membrane Ca2+ transporting 4): involved in, IEA

GO term: response to hydrostatic pressure
Any process that results in a change in state or activity of a cell or an organism (in terms of movement, secretion, enzyme production, gene expression, etc.) as a result of a hydrostatic pressure stimulus. Hydrostatic pressure is the force acting on an object in a system where the fluid is at rest (as opposed to moving). The weight of the fluid above the object creates pressure on it.
Identifier: GO:0051599
Synonyms: response to static fluid pressure
Parent terms: is a response to stress; is a response to water
